# Squamous cell carcinoma laryngeal or hypopharyngeal

Organism: Homo sapiens
Source: miEAA, MNDR precursor

microRNAs (7):
hsa-mir-370, hsa-mir-489, hsa-mir-1-2, hsa-mir-1-1, hsa-mir-504, hsa-mir-139, hsa-mir-205
